plasma membrane raft
Homo sapiens, Harmonizome dataset COMPARTMENTS Curated Protein Localization Evidence Scores

A membrane raft that is part of the plasma membrane. (Gene Ontology, GO_0044853)

Set type: cellular component
Association: protein-cellular component associations by integrating evidence from manual literature curation
Measurement: association by literature curation

Genes (57):
- FLOT2 (flotillin 2)
- CAVIN3 (caveolae associated protein 3)
- EHD2 (EH domain containing 2)
- CAVIN2 (caveolae associated protein 2)
- CAV2 (caveolin 2)
- SCARB1 (scavenger receptor class B member 1)
- CAV1 (caveolin 1)
- NOS3 (nitric oxide synthase 3)
- KIF18A (kinesin family member 18A)
- CLN3 (CLN3 lysosomal/endosomal transmembrane protein, battenin)
- FLOT1 (flotillin 1)
- CAVIN1 (caveolae associated protein 1)
- MAPK1 (mitogen-activated protein kinase 1)
- MAPK3 (mitogen-activated protein kinase 3)
- PACSIN2 (protein kinase C and casein kinase substrate in neurons 2)
- HCK (HCK proto-oncogene, Src family tyrosine kinase)
- DLC1 (DLC1 Rho GTPase activating protein)
- LIPE (lipase E, hormone sensitive type)
- PTGIS (prostaglandin I2 synthase)
- SRC (SRC proto-oncogene, non-receptor tyrosine kinase)
- RANGRF (RAN guanine nucleotide release factor)
- PLVAP (plasmalemma vesicle associated protein)
- TGFBR2 (transforming growth factor beta receptor 2)
- IRS1 (insulin receptor substrate 1)
- SCN5A (sodium voltage-gated channel alpha subunit 5)
- ATP2B4 (ATPase plasma membrane Ca2+ transporting 4)
- MYOF (myoferlin)
- SELE (selectin E)
- HDAC6 (histone deacetylase 6)
- KCNMA1 (potassium calcium-activated channel subfamily M alpha 1)
- INSR (insulin receptor)
- CDH13 (cadherin 13)
- LRP8 (LDL receptor related protein 8)
- F2R (coagulation factor II thrombin receptor)
- PTCH1 (patched 1)
- MLC1 (modulator of VRAC current 1)
- AKAP6 (A-kinase anchoring protein 6)
- JAK2 (Janus kinase 2)
- SLC2A1 (solute carrier family 2 member 1)
- CDH15 (cadherin 15)
- SMPD2 (sphingomyelin phosphodiesterase 2)
- P2RY12 (purinergic receptor P2Y12)
- CBL (Cbl proto-oncogene)
- FASLG (Fas ligand)
- BMPR2 (bone morphogenetic protein receptor type 2)
- TSC2 (TSC complex subunit 2)
- SLC22A6 (solute carrier family 22 member 6)
- ATP1A2 (ATPase Na+/K+ transporting subunit alpha 2)
- ATP1A1 (ATPase Na+/K+ transporting subunit alpha 1)
- HMOX1 (heme oxygenase 1)
- ATP1B3 (ATPase Na+/K+ transporting subunit beta 3)
- ATP1B1 (ATPase Na+/K+ transporting subunit beta 1)
- CACNA1H (calcium voltage-gated channel subunit alpha1 H)
- CACNA1C (calcium voltage-gated channel subunit alpha1 C)
- CAV3 (caveolin 3)
- TRPC4 (transient receptor potential cation channel subfamily C member 4)
- IGF1R (insulin like growth factor 1 receptor)
